# acetylcholine-gated monoatomic cation-selective channel activity

Organism: Homo sapiens
Source: Harmonizome dataset GO Molecular Function Annotations 2025
Set type: molecular function
Association: gene-molecular function associations from curated gene annotations
Measurement: association by literature curation

Genes (15):
- CHRNA4 (cholinergic receptor nicotinic alpha 4 subunit)
- CHRNB4 (cholinergic receptor nicotinic beta 4 subunit)
- CHRNB3 (cholinergic receptor nicotinic beta 3 subunit)
- CHRFAM7A (CHRNA7 (exons 5-10) and FAM7A (exons A-E) fusion)
- CHRNA9 (cholinergic receptor nicotinic alpha 9 subunit)
- CHRNA2 (cholinergic receptor nicotinic alpha 2 subunit)
- CHRND (cholinergic receptor nicotinic delta subunit)
- CHRNE (cholinergic receptor nicotinic epsilon subunit)
- CHRNA3 (cholinergic receptor nicotinic alpha 3 subunit)
- CHRNG (cholinergic receptor nicotinic gamma subunit)
- CHRNA5 (cholinergic receptor nicotinic alpha 5 subunit)
- CHRNA6 (cholinergic receptor nicotinic alpha 6 subunit)
- CHRNB2 (cholinergic receptor nicotinic beta 2 subunit)
- CHRNB1 (cholinergic receptor nicotinic beta 1 subunit)
- CHRNA1 (cholinergic receptor nicotinic alpha 1 subunit)

Link: http://amigo.geneontology.org/amigo/term/GO:0022848
